Structure: spicule socket cell
Species: Caenorhabditis elegans
Database: WormBase anatomy annotations
Description: socket cell of male spicule.
Identifier: WBbt:0005309
Parent terms: is a socket cell; part of copulatory spicule
Child terms with annotated genes: SPsoL (1); SPsoR (1)

Genes expressed here (3):
- egl-17 (uncharacterized protein): WBPaper00003579
- cat-2 (Biopterin-dependent aromatic amino acid hydroxylase family profile domain-containing protein;Tyrosine 3-monooxygenase): WBPaper00003844
- ten-1 (EGF-like domain-containing protein;Teneurin-1;Tox-GHH domain-containing protein): WBPaper00025239

Further genes annotated to more specific terms (1):
dbl-1
